Disease: bipolar disorder
Species: Mus musculus
Database: Alliance of Genome Resources disease annotations
Description: A mood disorder that involves alternating periods of mania and depression.
Identifier: DOID:3312
Synonyms: bipolar affective disorder; bipolar affective psychoses; bipolar affective psychosis; bipolar and related disorders; bipolar depression; bipolar disorder manic phase
Parent terms: is a mood disorder
Evidence codes: IEA electronic annotation; TAS traceable author statement

Associated genes (65):
- Adcy2 (adenylate cyclase 2): implicated, TAS (Adcy2<em1Jde>) PMID:39003412
- Adipoq (adiponectin, C1Q and collagen domain containing): marker via orthology, IEA based on ADIPOQ (Hsa)
- Akt1 (Akt serine/threonine kinase 1): implicated via orthology, IEA based on AKT1 (Hsa)
- Alg9 (ALG9 alpha-1,2-mannosyltransferase): implicated via orthology, IEA based on ALG9 (Sce)
- Ank3 (ankyrin 3, epithelial): implicated via orthology, IEA based on ANK3 (Hsa)
- Atp1a3 (ATPase, Na+/K+ transporting, alpha 3 polypeptide): implicated, TAS (Atp1a3<Myk>) PMID:22025725; TAS (Atp1a3<Myk>) PMID:24342563 | implicated via orthology, IEA based on ATP1A3 (Hsa)
- Avpr1b (arginine vasopressin receptor 1B): implicated via orthology, IEA based on AVPR1B (Hsa)
- Bmal1 (basic helix-loop-helix ARNT like 1): implicated via orthology, IEA based on BMAL1 (Hsa)
- Brd1 (bromodomain containing 1): implicated via orthology, IEA based on BRD1 (Hsa)
- Camk2a (calcium/calmodulin-dependent protein kinase II alpha): implicated, TAS (Camk2a<tm1Sva>) PMID:27028761
- Ccl12 (C-C motif chemokine ligand 12): implicated via orthology, IEA based on CCL2 (Hsa)
- Ccl2 (C-C motif chemokine ligand 2): implicated via orthology, IEA based on CCL2 (Hsa)
- Cdc42 (cell division cycle 42): marker via orthology, IEA based on CDC42 (Hsa)
- Chrm2 (cholinergic receptor, muscarinic 2, cardiac): implicated via orthology, IEA based on CHRM2 (Hsa)
- Chrnb3 (cholinergic receptor, nicotinic, beta polypeptide 3): implicated via orthology, IEA based on CHRNB3 (Hsa)
- Clock (clock circadian regulator): implicated, TAS (Clock<m1Jt>) PMID:21123577
- Comt (catechol-O-methyltransferase): implicated via orthology, IEA based on COMT (Hsa)
- Cs (citrate synthase): marker via orthology, IEA based on Cs (Rno)
- Csl (citrate synthase like): marker via orthology, IEA based on Cs (Rno)
- Ddc (dopa decarboxylase): implicated via orthology, IEA based on DDC (Hsa)
- Disc1 (disrupted in schizophrenia 1): implicated via orthology, IEA based on DISC1 (Hsa)
- Erbb4 (erb-b2 receptor tyrosine kinase 4): marker via orthology, IEA based on Erbb4 (Rno)
- Etv1 (ets variant 1): implicated via orthology, IEA based on Ets96B (Dme)
- Etv4 (ets variant 4): implicated via orthology, IEA based on Ets96B (Dme)
- Etv5 (ets variant 5): implicated via orthology, IEA based on Ets96B (Dme)
- Gabra3 (gamma-aminobutyric acid type A receptor subunit alpha 3): implicated via orthology, IEA based on GABRA3 (Hsa)
- Gabra5 (gamma-aminobutyric acid type A receptor subunit alpha 5): implicated via orthology, IEA based on GABRA5 (Hsa)
- Gad1 (glutamate decarboxylase 1): implicated via orthology, IEA based on GAD1 (Hsa)
- Gad2 (glutamic acid decarboxylase 2): marker via orthology, IEA based on Gad2 (Rno)
- Gch1 (GTP cyclohydrolase 1): implicated via orthology, IEA based on GCH1 (Hsa)
- Grin2a (glutamate receptor, ionotropic, NMDA2A (epsilon 1)): implicated via orthology, IEA based on GRIN2A (Hsa)
- Grin2b (glutamate receptor, ionotropic, NMDA2B (epsilon 2)): implicated via orthology, IEA based on GRIN2B (Hsa)
- Grn (granulin): marker via orthology, IEA based on GRN (Hsa)
- Gsk3b (glycogen synthase kinase 3 beta): implicated via orthology, IEA based on GSK3B (Hsa)
- H2-Ea (histocompatibility 2, class II antigen E alpha): marker via orthology, IEA based on HLA-DRA (Hsa)
- Htr2c (5-hydroxytryptamine (serotonin) receptor 2C): implicated via orthology, IEA based on HTR2C (Hsa)
- Impa2 (inositol monophosphatase 2): implicated via orthology, IEA based on IMPA2 (Hsa)
- Kat6b (K(lysine) acetyltransferase 6B): implicated via orthology, IEA based on KAT6B (Hsa)
- L1cam (L1 cell adhesion molecule): marker via orthology, IEA based on L1CAM (Hsa)
- Mbl2 (mannose-binding lectin (protein C) 2): implicated via orthology, IEA based on MBL2 (Hsa)
- mt-Nd1 (NADH dehydrogenase 1, mitochondrial): implicated via orthology, IEA based on MT-ND1 (Hsa)
- Ncam1 (neural cell adhesion molecule 1): implicated via orthology, IEA based on NCAM1 (Hsa)
- Ndufs7 (NADH:ubiquinone oxidoreductase core subunit S7): marker via orthology, IEA based on NDUFS7 (Hsa)
- Ngf (nerve growth factor): implicated via orthology, IEA based on NGF (Hsa)
- Nrg1 (neuregulin 1): implicated via orthology, IEA based on NRG1 (Hsa) | marker via orthology, IEA based on Nrg1 (Rno)
- Ntrk2 (neurotrophic tyrosine kinase, receptor, type 2): marker via orthology, IEA based on NTRK2 (Hsa)
- Per3 (period circadian clock 3): implicated via orthology, IEA based on PER3 (Hsa)
- Polg (polymerase (DNA directed), gamma): implicated, TAS (Tg(Camk2a-Polg*D181A)BTkato) PMID:16619054
- Ppp1r1b (protein phosphatase 1, regulatory inhibitor subunit 1B): implicated via orthology, IEA based on PPP1R1B (Hsa)
- Ptgs1 (prostaglandin-endoperoxide synthase 1): marker via orthology, IEA based on PTGS1 (Hsa)
- Ptgs2 (prostaglandin-endoperoxide synthase 2): marker via orthology, IEA based on PTGS2 (Hsa)
- Rap1gap (Rap1 GTPase-activating protein): marker via orthology, IEA based on RAP1GAP (Hsa)
- Reln (reelin): marker via orthology, IEA based on RELN (Hsa)
- S100b (S100 protein, beta polypeptide, neural): marker via orthology, IEA based on S100b (Rno)
- Slc18a1 (solute carrier family 18 (vesicular monoamine), member 1): implicated via orthology, IEA based on SLC18A1 (Hsa)
- Slc6a4 (solute carrier family 6 (neurotransmitter transporter, serotonin), member 4): implicated via orthology, IEA based on SLC6A4 (Hsa)
- Snca (synuclein, alpha): marker via orthology, IEA based on SNCA (Hsa)
- Srsf3 (serine and arginine-rich splicing factor 3): marker via orthology, IEA based on SRSF3 (Hsa)
- Sstr5 (somatostatin receptor 5): implicated via orthology, IEA based on SSTR5 (Hsa)
- Syne1 (spectrin repeat containing, nuclear envelope 1): implicated via orthology, IEA based on SYNE1 (Hsa)
- Tnfrsf11b (tumor necrosis factor receptor superfamily, member 11b (osteoprotegerin)): marker via orthology, IEA based on TNFRSF11B (Hsa)
- Tph2 (tryptophan hydroxylase 2): marker via orthology, IEA based on TPH2 (Hsa)
- Ttk (Ttk protein kinase): implicated via orthology, IEA based on MPS1 (Sce)
- Vwf (Von Willebrand factor): marker via orthology, IEA based on VWF (Hsa)
- Xbp1 (X-box binding protein 1): implicated via orthology, IEA based on XBP1 (Hsa)
